MP:0003727 abnormal retinal layer morphology
Mus musculus, Enrichr library MGI Mammalian Phenotype 2017

Set type: genes associated with a phenotype

Genes (23):
Agtpbp1 Nectin3 Large1 Serpinc1 Lyst Nectin1 Map3k1 Crx Rho Prph2 Sparc Sirt1 Tlr4 Pax2 Cfh Rpl24 Lrp5 Adam9 Pomgnt1 Opa3 Cacna2d4 Pdgfrb Uchl3
